Organism: Caenorhabditis elegans
Source: Alliance of Genome Resources disease annotations
Evidence codes: IEA electronic annotation

Associated genes (6):
- C32D5.11 (RING-type domain-containing protein): implicated via orthology, IEA based on Pex10 (Dme)
- phyh-1 (phytanoyl-CoA dioxygenase): implicated via orthology, IEA based on PHYH (Hsa)
- prx-13: implicated via orthology, IEA based on PEX13 (Sce), Pex13 (Dme)
- prx-2 (RING-type E3 ubiquitin transferase (cysteine targeting)): implicated via orthology, IEA based on Pex2 (Dme)
- prx-6: implicated via orthology, IEA based on Pex6 (Rno)
- ZK550.6 (putative phytanoyl-CoA dioxygenase): implicated via orthology, IEA based on PHYH (Hsa)

Further genes annotated to more specific terms (39):
- rho-1 (Ras-like GTP-binding protein rhoA)
- ctl-2
- ctl-3 (Catalase)
- acox-1.6 (Acyl-coenzyme A oxidase)
- pmp-1 (ABC transporter domain-containing protein)
- ctl-1 (Catalase-2)
- prx-5 (TPR_REGION domain-containing protein)
- acl-7 (Phospholipid/glycerol acyltransferase domain-containing protein)
- daf-22 (Non-specific lipid-transfer protein-like 2)
- prx-1
- nhr-25 (Nuclear hormone receptor family member nhr-25)
- pmp-4 (ABC transporter domain-containing protein)
- pmp-2
- acs-14 (4-coumarate--CoA ligase)
- K03B8.6 (uncharacterized protein)
- acox-1.3 (Acyl-coenzyme A oxidase acox-1.3)
- cri-2 (Putative metalloproteinase inhibitor tag-225)
- acox-1.2 (Acyl-coenzyme A oxidase acox-1.2)
- prx-14
- fard-1 (Fatty acyl-CoA reductase)
- maoc-1 (MaoC-like domain-containing protein)
- zmp-6 (Peptidase metallopeptidase domain-containing protein)
- acox-1.4 (Acyl-coenzyme A oxidase acox-1.4)
- prx-19
- zmp-5 (Peptidase metallopeptidase domain-containing protein)
- C24A3.4 (Alpha-methylacyl-CoA racemase)
- mvk-1 (GHMP kinase C-terminal domain-containing protein)
- ads-1 (Alkyldihydroxyacetonephosphate synthase)
- ndrr-1 (Protein NDRG3)
- acbp-3 (Acyl-CoA-binding protein homolog 3)
- acox-1.5 (putative acyl-coenzyme A oxidase acox-1.5)
- maa-1 (ACB domain-containing protein)
- prx-3
- ndrr-2 (NDRG family member Related)
- dhs-28 (Ketoreductase domain-containing protein)
- acbp-4 (ACB domain-containing protein)
- acox-1.1 (Acyl-coenzyme A oxidase acox-1.1)
- prx-12 (Peroxisome assembly protein 12)
- ZK892.4 (CaiB/baiF CoA-transferase family protein ZK892.4)

Disease: peroxisomal disease
An inherited metabolic disorder that involves peroxisome malfunction.
Identifier: DOID:906
Synonyms: General Peroxisomal Dysfunction; general peroxisomal dysfunctions; Multiple Peroxisomal Dysfunction; Multiple Peroxisomal Dysfunctions; Peroxisomal Disorder; Peroxisomal Disorders
Parent terms: is a inherited metabolic disorder
Child terms with annotated genes: mevalonic aciduria (1); peroxisomal acyl-CoA oxidase deficiency (6); alpha-methylacyl-CoA racemase deficiency (2); Mitchell syndrome (6); peroxisomal biogenesis disorder (17); retinal dystrophy with leukodystrophy (3); D-bifunctional protein deficiency (2); congenital bile acid synthesis defect 4 (2); Refsum disease (4); adrenoleukodystrophy (15); rhizomelic chondrodysplasia punctata (4); acatalasia (3)
